Relations of Homo sapiens KCNE3 in MSigDB transcription factor motif sets, through Pathway Commons

KCNE3 has its expression controlled by CEBPB; TFAP4; TFCP2.